# GO0005634 nucleus

Organism: Mus musculus
Source: miEAA, miRWalk GO mature

microRNAs (180):
mmu-miR-216a-5p, mmu-miR-294-3p, mmu-let-7a-5p, mmu-miR-448-3p, mmu-miR-139-5p, mmu-miR-191-5p, mmu-miR-7b-5p, mmu-miR-351-5p, mmu-miR-449a-5p, mmu-mir-29a, mmu-miR-133b-3p, mmu-miR-301b-3p, mmu-miR-468-3p, mmu-miR-138-5p, mmu-miR-30a-5p, mmu-miR-15b-5p, mmu-miR-30d-5p, mmu-miR-23b-3p, mmu-mir-137, mmu-miR-218-5p, mmu-miR-135b-5p, mmu-miR-10a-5p, mmu-miR-291a-3p, mmu-miR-362-5p, mmu-miR-346-5p,
mmu-miR-290a-3p, mmu-miR-34b-5p, mmu-miR-101a-3p, mmu-miR-297a-5p, mmu-miR-192-5p, mmu-miR-27b-3p, mmu-miR-128-3p, mmu-miR-185-5p, mmu-miR-709, mmu-miR-3960, mmu-miR-429-3p, mmu-miR-142a-3p, mmu-miR-26b-5p, mmu-miR-222-3p, mmu-miR-298-5p, mmu-miR-181a-1-3p, mmu-miR-215-5p, mmu-miR-136-5p, mmu-miR-433-3p, mmu-miR-122-5p, mmu-miR-200c-3p, mmu-miR-30e-5p, mmu-miR-291b-3p, mmu-miR-320-3p, mmu-miR-150-5p,
mmu-miR-217-5p, mmu-miR-92a-3p, mmu-miR-29c-3p, mmu-miR-134-5p, mmu-miR-296-5p, mmu-miR-29b-3p, mmu-mir-100, mmu-miR-211-5p, mmu-miR-182-5p, mmu-miR-203-3p, mmu-miR-135a-5p, mmu-miR-295-3p, mmu-miR-221-3p, mmu-miR-340-5p, mmu-miR-125b-5p, mmu-miR-322-5p, mmu-miR-200b-3p, mmu-miR-106b-5p, mmu-miR-324-3p, mmu-miR-133a-3p, mmu-miR-501-3p, mmu-miR-155-5p, mmu-mir-28a, mmu-miR-15a-5p, mmu-miR-101b-3p,
mmu-miR-494-3p, mmu-miR-143-3p, mmu-miR-130a-3p, mmu-miR-141-3p, mmu-miR-7578, mmu-miR-471-5p, mmu-miR-22-3p, mmu-let-7c-5p, mmu-miR-425-5p, mmu-miR-466h-5p, mmu-miR-30a-3p, mmu-miR-24-3p, mmu-miR-190a-5p, mmu-miR-106a-5p, mmu-miR-470-5p, mmu-miR-200a-3p, mmu-miR-205-5p, mmu-miR-27a-3p, mmu-miR-574-5p, mmu-let-7b, mmu-miR-505-3p, mmu-miR-17-5p, mmu-miR-31-5p, mmu-miR-18a-5p, mmu-miR-206-3p,
mmu-miR-25-3p, mmu-miR-338-3p, mmu-miR-9-5p, mmu-miR-302d-3p, mmu-miR-483-3p, mmu-miR-19b-3p, mmu-miR-541-5p, mmu-miR-30b-5p, mmu-mir-132, mmu-miR-758-3p, mmu-mir-505, mmu-miR-199a-3p, mmu-miR-497a-5p, mmu-miR-297b-3p, mmu-miR-145a-5p, mmu-miR-486a-5p, mmu-miR-16-5p, mmu-miR-495-3p, mmu-miR-451a, mmu-miR-133a-5p, mmu-mir-98, mmu-miR-103-3p, mmu-miR-219a-5p, mmu-miR-30c-5p, mmu-miR-199b-3p,
mmu-miR-301a-3p, mmu-miR-20a-5p, mmu-miR-28a-5p, mmu-miR-511-3p, mmu-miR-149-5p, mmu-miR-455-3p, mmu-miR-196a-5p, mmu-miR-126a-3p, mmu-miR-33-5p, mmu-miR-10b-5p, mmu-miR-363-3p, mmu-miR-1a-3p, mmu-miR-208a-3p, mmu-miR-127-5p, mmu-miR-223-3p, mmu-miR-34c-5p, mmu-miR-743a-3p, mmu-miR-326-3p, mmu-miR-375-3p, mmu-miR-146a-5p, mmu-miR-148a-3p, mmu-miR-20b-5p, mmu-miR-181a-5p, mmu-miR-2861, mmu-miR-26a-5p,
mmu-miR-210-3p, mmu-miR-339-5p, mmu-miR-137-3p, mmu-miR-184-3p, mmu-miR-214-3p, mmu-miR-125a-5p, mmu-miR-96-5p, mmu-miR-153-3p, mmu-let-7b-5p, mmu-miR-140-5p, mmu-miR-93-5p, mmu-miR-195a-5p, mmu-miR-23a-3p, mmu-miR-21a-5p, mmu-miR-503-5p, mmu-miR-132-3p, mmu-miR-696, mmu-miR-335-5p, mmu-miR-124-3p, mmu-mir-10a, mmu-miR-204-5p, mmu-miR-199a-5p, mmu-mir-451a, mmu-miR-29a-3p, mmu-miR-181b-5p,
mmu-miR-126a-5p, mmu-miR-19a-3p, mmu-miR-297b-5p, mmu-miR-411-3p, mmu-miR-34a-5p
